cellular macromolecule metabolic process (part 1 of 2)
Homo sapiens, Harmonizome dataset GO Biological Process Annotations 2015

The chemical reactions and pathways involving macromolecules, any molecule of high relative molecular mass, the structure of which essentially comprises the multiple repetition of units derived, actually or conceptually, from molecules of low relative molecular mass, as carried out by individual cells. (Gene Ontology, GO_0044260)

Link: http://amigo.geneontology.org/amigo/term/GO:0044260
Set type: biological process

Genes (6069):
A1CF, A4GALT, A4GNT, AAAS, AAK1, AANAT, AARS1, AARS2, ABCA1, ABCA7, ABCE1, ABCF1, ABI1, ABI2, ABI3, ABL1, ABL2, ABLIM2, ABLIM3, ABO, ABRA, ABRAXAS1, ABT1, ABTB1, ACAD8,
ACADVL, ACD, ACE, ACE2, ACHE, ACIN1, ACKR3, ACP1, ACTB, ACTL6A, ACTL6B, ACTR5, ACTR8, ACVR1, ACVR1B, ACVR1C, ACVR2A, ACVR2B, ACVRL1, ADAD1, ADAD2, ADAM10, ADAM17, ADAMTS12, ADAMTS13,
ADAMTS5, ADAMTS7, ADAMTS9, ADAMTSL1, ADAMTSL4, ADAR, ADARB1, ADARB2, ADAT1, ADAT2, ADAT3, ADCK1, ADCK2, ADCK5, ADD1, ADH5, ADIRF, ADM, ADM2, ADNP, ADNP2, ADPRH, ADPRHL1, ADRA1D, ADRA2A,
ADRB1, ADRM1, AEBP1, AEBP2, AFF2, AFF3, AFF4, AFG3L2, AGA, AGAP3, AGBL1, AGBL2, AGBL4, AGBL5, AGGF1, AGL, AGO1, AGO2, AGO3, AGO4, AGRN, AGT, AGTPBP1, AHCYL1, AHR,
AHRR, AHSP, AICDA, AIFM1, AIMP1, AIMP2, AIP, AIPL1, AIRE, AJUBA, AKAP13, AKAP17A, AKAP8, AKIRIN2, AKNA, AKT1, AKT2, AKT3, AKTIP, ALAS2, ALG1, ALG10, ALG10B, ALG11, ALG12,
ALG13, ALG14, ALG1L1P, ALG2, ALG3, ALG5, ALG6, ALG8, ALG9, ALK, ALKBH1, ALKBH2, ALKBH3, ALKBH4, ALKBH5, ALKBH8, ALOX12B, ALPK1, ALPK2, ALPK3, ALS2, ALX1, ALX3, ALX4, ALYREF,
AMBP, AMFR, AMHR2, ANAPC1, ANAPC10, ANAPC11, ANAPC13, ANAPC16, ANAPC2, ANAPC4, ANAPC5, ANAPC7, ANG, ANKK1, ANP32A, ANPEP, ANXA1, AP5S1, AP5Z1, APBB1, APC, APCS, APEX1, APEX2, APH1A,
APH1B, APLF, APLP1, APOA1, APOA2, APOB, APOBEC1, APOBEC2, APOBEC3C, APOBEC3F, APOBEC3G, APOBEC3H, APOBEC4, APOE, APP, APTX, AQR, AR, ARAF, AREL1, ARF4, ARFGAP1, ARFGEF2, ARGFX, ARGLU1,
ARHGAP22, ARHGAP35, ARID1A, ARID1B, ARID2, ARID3A, ARID3B, ARID3C, ARID4A, ARID4B, ARID5A, ARID5B, ARIH1, ARIH2, ARL6IP4, ARNT, ARNT2, ARRB1, ARRB2, ARSA, ARSB, ARSD, ARSF, ARSG, ARSH,
ARSI, ARSJ, ARSK, ARSL, ART1, ART3, ART4, ART5, ARX, ASB1, ASB10, ASB11, ASB12, ASB13, ASB14, ASB15, ASB16, ASB17, ASB18, ASB2, ASB4, ASB5, ASB6, ASB7, ASB8,
ASB9, ASCC1, ASCC2, ASCC3, ASCL1, ASCL2, ASCL3, ASCL4, ASF1A, ASF1B, ASGR2, ASH1L, ASH2L, ASL, ASMT, ASNS, ASPH, ASPHD1, ASPHD2, ASTE1, ASXL1, ASXL2, ASXL3, ASZ1, ATAD2,
ATAT1, ATE1, ATF1, ATF2, ATF3, ATF4, ATF5, ATF6, ATF6B, ATF7, ATF7IP, ATF7IP2, ATG10, ATG12, ATG16L1, ATG16L2, ATG3, ATG4A, ATG4B, ATG4C, ATG4D, ATG5, ATG7, ATM, ATMIN,
ATN1, ATOH1, ATOH7, ATOH8, ATP1B4, ATP23, ATP6AP2, ATP6V0D1, ATP7A, ATR, ATRIP, ATRX, ATXN1, ATXN1L, ATXN2, ATXN3, ATXN3L, ATXN7, ATXN7L3, AURKA, AURKAIP1, AURKB, AURKC, AVP, AXIN1,
AXIN2, AXL, AZGP1, B2M, B3GALNT1, B3GALNT2, B3GALT1, B3GALT2, B3GALT4, B3GALT5, B3GALT6, B3GAT1, B3GAT2, B3GAT3, B3GLCT, B3GNT1, B3GNT2, B3GNT3, B3GNT4, B3GNT5, B3GNT6, B3GNT7, B3GNT8, B3GNT9, B4GALNT1,
B4GALNT2, B4GALT1, B4GALT2, B4GALT3, B4GALT4, B4GALT5, B4GALT6, B4GALT7, BABAM1, BABAM2, BACH1, BACH2, BAG1, BAG2, BAG3, BAG4, BAG5, BAG6, BAHD1, BANF1, BANP, BAP1, BARD1, BARHL1, BARHL2,
BARX1, BARX2, BATF, BATF2, BATF3, BAZ1A, BAZ1B, BAZ2A, BAZ2B, BBS10, BBS12, BBX, BCAS2, BCAS3, BCCIP, BCDIN3D, BCHE, BCKDK, BCL11A, BCL11B, BCL2, BCL3, BCL6, BCL9L, BCLAF1,
BCOR, BCORL1, BCR, BDP1, BECN2, BFAR, BGN, BHLHA15, BHLHA9, BHLHE22, BHLHE23, BHLHE40, BHLHE41, BHMT, BICD1, BIRC2, BIRC3, BIRC5, BIRC6, BIRC7, BIRC8, BLK, BLM, BLMH, BLOC1S1,
BMAL1, BMAL2, BMP10, BMP2, BMP2K, BMP4, BMPR1A, BMPR1B, BMPR2, BMX, BNC1, BNC2, BNIP3, BNIP3L, BOP1, BPTF, BRAF, BRAP, BRCA1, BRCA2, BRCC3, BRD1, BRD2, BRD3, BRD4,
BRD7, BRD8, BRD9, BRDT, BRF1, BRF2, BRIP1, BRMS1, BRMS1L, BRPF1, BRPF3, BRSK1, BRSK2, BRWD1, BSX, BTBD1, BTF3, BTG2, BTK, BTRC, BUB1, BUB1B, BUB3, BUD13, BUD23,
BUD31, BYSL, BZW1, C1D, C1GALT1, C1GALT1C1, C1QBP, C5AR1, CAB39, CACTIN, CACUL1, CAD, CALCOCO1, CALCR, CALCRL, CALR, CALR3, CAMK1, CAMK1D, CAMK1G, CAMK2A, CAMK2B, CAMK2D, CAMK2G, CAMK4,
CAMKK1, CAMKK2, CAMKMT, CAMKV, CAMLG, CAMTA1, CAMTA2, CAND1, CAND2, CANT1, CANX, CAPN1, CARF, CARM1, CARS1, CARS2, CASC3, CASK, CASP3, CASP8AP2, CASZ1, CAT, CAV1, CAV3, CAVIN1,
CAVIN4, CBFA2T3, CBFB, CBL, CBLB, CBLC, CBLL1, CBLL2, CBX2, CBX3, CBX4, CBX6, CBX7, CBX8, CC2D1A, CC2D1B, CCAR1, CCAR2, CCDC126, CCDC59, CCDC85B, CCDC88A, CCL11, CCL2, CCL3,
CCL5, CCL8, CCN2, CCNB1, CCNB1IP1, CCNC, CCND1, CCNE1, CCNE2, CCNF, CCNH, CCNK, CCNL1, CCNL2, CCNO, CCNT1, CCNT2, CCT2, CCT3, CCT4, CCT5, CCT6A, CCT6B, CCT7, CCT8,
CCT8L2, CD2BP2, CD4, CD40LG, CD74, CDC14A, CDC14B, CDC16, CDC20, CDC23, CDC25A, CDC25B, CDC25C, CDC26, CDC27, CDC34, CDC37, CDC37L1, CDC40, CDC42BPA, CDC42BPB, CDC42BPG, CDC45, CDC5L, CDC6,
CDC7, CDC73, CDCA3, CDCA5, CDCA7, CDCA7L, CDK1, CDK10, CDK11A, CDK11B, CDK12, CDK13, CDK14, CDK15, CDK16, CDK17, CDK18, CDK19, CDK2, CDK20, CDK2AP1, CDK3, CDK4, CDK5, CDK5R1,
CDK5RAP1, CDK5RAP3, CDK6, CDK7, CDK8, CDK9, CDKAL1, CDKL1, CDKL2, CDKL3, CDKL4, CDKL5, CDKN1A, CDKN2B, CDKN2D, CDKN3, CDT1, CDX2, CDX4, CDYL, CEBPA, CEBPB, CEBPD, CEBPE, CEBPG,
CEBPZ, CECR2, CELF1, CELF2, CELF3, CELF4, CELF5, CELF6, CENPF, CENPU, CEP164, CEP41, CEP43, CERT1, CETN2, CFAP20, CFL1, CFP, CGA, CGGBP1, CHAF1A, CHAF1B, CHCHD1, CHCHD3, CHCHD4,
CHD1, CHD1L, CHD2, CHD3, CHD4, CHD5, CHD6, CHD7, CHD8, CHD9, CHEK1, CHEK2, CHERP, CHFR, CHIA, CHM, CHML, CHMP1A, CHORDC1, CHRAC1, CHRM1, CHRM3, CHRNA4, CHST14, CHST4,
CHST5, CHST8, CHST9, CHTF18, CHTOP, CHUK, CHURC1, CHURC1-FNTB, CIART, CIB1, CIC, CIDEA, CIDEC, CIITA, CILK1, CINP, CIPC, CIRSR, CISH, CIT, CITED1, CITED2, CITED4, CLASRP, CLGN,
CLIP3, CLK1, CLK2, CLK3, CLK4, CLN5, CLN6, CLN8, CLNS1A, CLOCK, CLP1, CLPX, CLSPN, CLTC, CLU, CMA1, CMAS, CMTR1, CMTR2, CNBP, CNMD, CNOT1, CNOT10, CNOT11, CNOT12,
CNOT2, CNOT3, CNOT4, CNOT6, CNOT6L, CNOT7, CNOT8, CNOT9, CNTN2, COG2, COG3, COG7, COL11A1, COL2A1, COL3A1, COL4A2, COMMD1, COMMD10, COMMD2, COMMD3, COMMD4, COMMD5, COMMD6, COMMD7, COMMD8,
COMMD9, COP1, COPRS, COPS2, COPS3, COPS4, COPS5, COPS6, COPS7A, COPS7B, COPS8, COQ8B, CPA2, CPA3, CPA4, CPE, CPEB1, CPEB3, CPNE3, CPS1, CPSF1, CPSF2, CPSF3, CPSF4, CPSF6,
CPSF7, CRBN, CRCP, CREB1, CREB3, CREB3L1, CREB3L2, CREB3L3, CREB3L4, CREB5, CREBBP, CREBL2, CREBRF, CREBZF, CREM, CRIPTO, CRNKL1, CRPPA, CRTAP, CRTC1, CRTC2, CRTC3, CRX, CRY1, CRY2,
CRYAB, CSDC2, CSDE1, CSF1R, CSGALNACT1, CSGALNACT2, CSK, CSNK1A1, CSNK1A1L, CSNK1D, CSNK1G1, CSNK1G2, CSNK1G3, CSNK2A1, CSNK2A2, CSNK2A3, CSNK2B, CSRNP1, CSRNP2, CSRNP3, CSTA, CSTF1, CSTF2, CSTF2T, CSTF3,
CTBP1, CTBP2, CTC1, CTCF, CTCFL, CTDNEP1, CTDP1, CTDSP1, CTDSP2, CTH, CTIF, CTNNB1, CTNNBL1, CTNND1, CTNND2, CTR9, CTSA, CTSG, CTSZ, CTTNBP2NL, CTU1, CTU2, CUL1, CUL2, CUL3,
CUL4A, CUL4B, CUL5, CUL7, CUL9, CUX1, CUX2, CWC15, CWC22, CWC27, CWH43, CXCL8, CXCR1, CXCR2, CXXC1, CYCS, CYLD, CYTL1, D2HGDH, DAB2IP, DACH2, DAD1, DALRD3, DAP3, DAPK1,
DAPK2, DAPK3, DAPP1, DARS1, DARS2, DAXX, DBF4, DBI, DBP, DBR1, DCAF1, DCAF10, DCAF11, DCAF12, DCAF13, DCAF15, DCAF16, DCAF17, DCAF4, DCAF5, DCAF6, DCAF7, DCAF8, DCANP1, DCLK1,
DCLK2, DCLK3, DCLRE1A, DCLRE1B, DCLRE1C, DCN, DCP1A, DCP1B, DCP2, DCPS, DCTN1, DCX, DDB1, DDB2, DDI2, DDIT3, DDN, DDOST, DDR1, DDR2, DDRGK1, DDX1, DDX11, DDX17, DDX20,
DDX21, DDX23, DDX24, DDX39A, DDX39B, DDX3X, DDX4, DDX41, DDX46, DDX47, DDX5, DDX51, DDX54, DDX56, DDX6, DEAF1, DEDD, DEDD2, DEK, DENND3, DENND4A, DEPDC1, DERL1, DERL2, DERL3,
DFFA, DFFB, DGCR8, DGUOK, DHDDS, DHPS, DHX15, DHX16, DHX29, DHX30, DHX32, DHX33, DHX34, DHX35, DHX36, DHX37, DHX38, DHX40, DHX57, DHX8, DHX9, DICER1, DIDO1, DIMT1, DIO2,
DIS3, DIS3L, DIS3L2, DKC1, DLL1, DLL4, DLX5, DMAP1, DMBX1, DMC1, DMPK, DMRT1, DMRT2, DMRT3, DMRTA1, DMRTB1, DMRTC2, DMTF1, DNA2, DNAAF10, DNAJA1, DNAJA2, DNAJA3, DNAJA4, DNAJB1,
DNAJB11, DNAJB13, DNAJB2, DNAJB4, DNAJB5, DNAJB6, DNAJB8, DNAJB9, DNAJC1, DNAJC10, DNAJC19, DNAJC2, DNAJC21, DNAJC22, DNAJC24, DNAJC3, DNAJC4, DNAJC6, DNAJC7, DNAJC8, DNASE1, DNASE1L1, DNASE1L2, DNASE1L3, DNASE2,
DNASE2B, DNER, DNLZ, DNM1, DNM2, DNMT1, DNMT3A, DNMT3B, DNMT3L, DNTT, DNTTIP1, DNTTIP2, DOHH, DOLK, DOLPP1, DOT1L, DPAGT1, DPF1, DPF2, DPF3, DPH1, DPH2, DPH3, DPH5, DPH6,
DPH7, DPM1, DPM2, DPM3, DPPA2, DPPA4, DPRX, DPY19L1, DPY19L2, DPY19L3, DPY19L4, DPY30, DQX1, DR1, DRAP1, DRD2, DRD3, DRG1, DRGX, DROSHA, DSCC1, DSE, DSP, DSTYK, DTD1,
DTD2, DTL, DTX1, DTX2, DTX3, DTX3L, DTX4, DUS1L, DUS2, DUS3L, DUS4L, DUSP1, DUSP10, DUSP11, DUSP12, DUSP13B, DUSP14, DUSP15, DUSP16, DUSP18, DUSP19, DUSP2, DUSP21, DUSP22, DUSP23,
DUSP26, DUSP28, DUSP29, DUSP3, DUSP4, DUSP5, DUSP6, DUSP7, DUSP8, DUSP9, DUT, DUX1, DUX4L4, DUXA, DVL1, DVL2, DXO, DYNLL1, DYRK1A, DYRK1B, DYRK2, DYRK3, DYRK4, DZIP3, E2F1,
E2F2, E2F3, E2F4, E2F5, E2F6, E2F7, E2F8, E4F1, EAF1, EAF2, EARS2, EBF1, EBF2, EBF3, EBF4, ECD, ECPAS, ECRG4, EDC3, EDC4, EDEM1, EDEM2, EDEM3, EDF1, EDRF1,
EED, EEF1A1, EEF1A2, EEF1B2, EEF1D, EEF1E1, EEF1G, EEF2, EEF2KMT, EEFSEC, EEPD1, EFCAB6, EFEMP1, EFL1, EFTUD2, EGF, EGFLAM, EGFR, EGLN1, EGLN2, EGLN3, EGR1, EGR2, EGR3, EGR4,
EHF, EHHADH, EHMT1, EHMT2, EID1, EID2, EID2B, EID3, EIF1AX, EIF2A, EIF2AK1, EIF2AK2, EIF2AK3, EIF2AK4, EIF2B1, EIF2B2, EIF2B3, EIF2B4, EIF2B5, EIF2S1, EIF2S2, EIF2S3, EIF3A, EIF3B, EIF3C,
EIF3D, EIF3E, EIF3F, EIF3G, EIF3H, EIF3I, EIF3J, EIF3K, EIF4A1, EIF4A2, EIF4A3, EIF4B, EIF4E, EIF4EBP1, EIF4EBP2, EIF4G1, EIF4H, EIF5, EIF5A, EIF5A2, EIF5AL1, EIF5B, ELAC1, ELAC2, ELAVL4,
ELF1, ELF2, ELF3, ELF4, ELF5, ELK1, ELK3, ELK4, ELL, ELL2, ELL3, ELOA, ELOA2, ELOA3BP, ELOA3DP, ELOB, ELOC, ELOF1, ELP1, ELP2, ELP3, ELP4, ELP5, ELP6, EMC3,
EME1, EME2, EMG1, EMSY, ENC1, ENDOG, ENDOU, ENDOV, ENO1, ENPEP, ENTPD5, ENY2, EOGT, EOMES, EP300, EP400, EPAS1, EPB42, EPC1, EPC2, EPHA1, EPHA10, EPHA2, EPHA3, EPHA4,
EPHA5, EPHA6, EPHA7, EPHA8, EPHB1, EPHB2, EPHB3, EPHB4, EPHB6, EPO, EPRS1, ERBB2, ERBB3, ERBB4, ERC1, ERCC1, ERCC2, ERCC3, ERCC4, ERCC5, ERCC6, ERCC6L2, ERCC8, EREG, ERF,
ERG, ERI1, ERI2, ERI3, ERLIN1, ERLIN2, ERN1, ERN2, ERO1A, ERO1B, ERP27, ERP29, ERP44, ESCO1, ESCO2, ESF1, ESR1, ESR2, ESRP1, ESRP2, ESRRA, ESRRB, ESRRG, ESS2, ESX1,
ETF1, ETFBKMT, ETS1, ETS2, ETV1, ETV2, ETV3, ETV3L, ETV4, ETV5, ETV6, ETV7, EVPL, EWSR1, EXO1, EXO5, EXOC1, EXOC2, EXOC3, EXOC4, EXOC5, EXOC6, EXOC7, EXOC8, EXOG,
EXOSC1, EXOSC10, EXOSC2, EXOSC3, EXOSC4, EXOSC5, EXOSC6, EXOSC7, EXOSC8, EXOSC9, EXT1, EXT2, EXTL1, EXTL2, EXTL3, EYA1, EYA2, EYA3, EYA4, EZH1, EZH2, EZR, F10, F13A1, F2,
F2R, F7, F9, FAAP100, FAAP20, FAAP24, FAF1, FAM111A, FAM120B, FAM170A, FAM20C, FAM76B, FAN1, FANCA, FANCB, FANCC, FANCD2, FANCE, FANCF, FANCG, FANCI, FANCL, FANCM, FARS2, FARSA,
FARSB, FASLG, FASTK, FASTKD1, FASTKD2, FASTKD3, FASTKD4, FASTKD5, FBH1, FBL, FBXL12, FBXL14, FBXL15, FBXL19, FBXL2, FBXL21P, FBXL22, FBXL3, FBXL4, FBXL5, FBXL6, FBXL7, FBXO10, FBXO11, FBXO2,
FBXO21, FBXO22, FBXO24, FBXO25, FBXO3, FBXO30, FBXO31, FBXO32, FBXO33, FBXO4, FBXO40, FBXO43, FBXO45, FBXO5, FBXO6, FBXO7, FBXO8, FBXO9, FBXW11, FBXW2, FBXW4, FBXW5, FBXW7, FBXW8, FBXW9,
FCF1, FDXACB1, FEM1A, FEM1B, FEM1C, FEN1, FER, FERD3L, FES, FEV, FEZF1, FEZF2, FGFR1, FGFR2, FGFR3, FGFR4, FGR, FHIT, FHL2, FICD, FIGLA, FIP1L1, FIZ1, FKBP10, FKBP11,
FKBP14, FKBP15, FKBP1A, FKBP1B, FKBP2, FKBP3, FKBP4, FKBP5, FKBP6, FKBP7, FKBP8, FKBP9, FKBPL, FKRP, FKTN, FLI1, FLII, FLNA, FLT1, FLT3, FLT4, FN1, FNIP2, FNTA, FOS,
FOSB, FOSL1, FOSL2, FOXA1, FOXA2, FOXA3, FOXB1, FOXB2, FOXC1, FOXC2, FOXD1, FOXD2, FOXD3, FOXD4, FOXD4L1, FOXD4L3, FOXD4L4, FOXD4L5, FOXD4L6, FOXE1, FOXE3, FOXF1, FOXF2, FOXG1, FOXH1,
FOXI1, FOXI2, FOXI3, FOXJ1, FOXJ2, FOXJ3, FOXK1, FOXK2, FOXL1, FOXL2, FOXM1, FOXN1, FOXN2, FOXN3, FOXN4, FOXO1, FOXO3, FOXO4, FOXP1, FOXP2, FOXP3, FOXP4, FOXQ1, FOXR1, FOXR2,
FOXRED2, FOXS1, FRG1, FRK, FRYL, FSHB, FSTL3, FTO, FTSJ1, FTSJ3, FUBP1, FUBP3, FURIN, FUS, FUT1, FUT2, FUT3, FUT4, FUT5, FUT6, FUT7, FUT8, FUT9, FXN, FYB1,
FYN, FYRD1, FZR1, G2E3, G6PC1, GAA, GABPA, GABPB1, GABPB2, GAD1, GADD45A, GADD45GIP1, GAK, GAL3ST1, GAL3ST3, GAL3ST4, GALNT1, GALNT10, GALNT11, GALNT12, GALNT13, GALNT14, GALNT15, GALNT16, GALNT17,
GALNT18, GALNT2, GALNT3, GALNT5, GALNT6, GALNT7, GALNT8, GALNT9, GALNTL5, GALNTL6, GAN, GANAB, GAPDH, GAR1, GARS1, GAS6, GATA1, GATA2, GATA3, GATA4, GATA5, GATA6, GATAD2A, GATAD2B, GATB,
GATC, GBE1, GBGT1, GBX1, GBX2, GCFC2, GCG, GCK, GCM1, GCM2, GCN1, GCNT1, GCNT2, GCNT3, GCNT4, GCNT7, GDF2, GDF6, GDF7, GEMIN2, GEMIN4, GEMIN5, GEMIN6, GEMIN7, GEN1,
GFER, GFI1, GFI1B, GFM1, GFM2, GFPT1, GFPT2, GGCX, GHR, GHRL, GIGYF2, GIN1, GINS1, GINS2, GINS3, GINS4, GIP, GLB1, GLCE, GLI1, GLI2, GLI3, GLIS1, GLIS2, GLIS3,
GLRX, GLRX2, GLYCTK, GMEB1, GMEB2, GMFB, GMFG, GMNC, GMPPA, GMPPB, GNAS, GNE, GNMT, GNPNAT1, GOLGA7, GOLPH3, GOSR2, GPAA1, GPATCH1, GPBP1, GPBP1L1, GPC1, GPER1, GPHN, GPRASP1,
GPS1, GPX1, GRB2, GRHL1, GRHL2, GRHL3, GRIA1, GRK1, GRK2, GRK3, GRK4, GRK5, GRK6, GRK7, GRM5, GRPEL1, GRPEL2, GRSF1, GSK3A, GSK3B, GSPT1, GSPT2, GSX1, GSX2, GTF2A1,
GTF2A1L, GTF2A2, GTF2B, GTF2E1, GTF2E2, GTF2F1, GTF2F2, GTF2H1, GTF2H3, GTF2H4, GTF2H5, GTF2I, GTF2IRD1, GTF2IRD2, GTF2IRD2B, GTF3A, GTF3C1, GTF3C2, GTF3C3, GTF3C4, GTF3C5, GTF3C6, GTPBP3, GUCY2C, GUCY2D,
GUCY2F, GUF1, GXYLT1, GXYLT2, GYG1, GYG2, GYS1, GYS2, GZF1, H1-0, H1-7, H2AB1, H2AC25, H2AX, H3-4, HABP4, HACE1, HAND1, HAND2, HARS1, HARS2, HAS1, HAS2, HAS3, HASPIN,
HAT1, HBP1, HBS1L, HCFC1, HCK, HCST, HDAC1, HDAC10, HDAC11, HDAC2, HDAC3, HDAC4, HDAC5, HDAC6, HDAC7, HDAC8, HDAC9, HDGF, HDGFL2, HEATR1, HECTD1, HECTD2, HECTD3, HECW1, HECW2,
HELB, HELLS, HELQ, HELT, HELZ2, HEMK1, HEMK2, HENMT1, HERC1, HERC2, HERC3, HERC4, HERC5, HERC6, HERPUD1, HES1, HES2, HES3, HES4, HES5, HES6, HES7, HESX1, HEXB, HEXIM1,
HEXIM2, HEY1, HEY2, HEYL, HHAT, HHEX, HIC1, HIC2, HIF1A, HIF1AN, HIF3A, HINFP, HINT1, HIP1, HIPK1, HIPK2, HIPK3, HIPK4, HIRA, HIVEP1, HIVEP2, HIVEP3, HLCS, HLF, HLTF,
HLX, HMBOX1, HMBS, HMG20A, HMG20B, HMGA1, HMGA2, HMGB1, HMGB2, HMGB3, HMGN1, HMGN5, HMX1, HMX2, HMX3, HNF1A, HNF1B, HNF4A, HNF4G, HNRNPA0, HNRNPA1, HNRNPA1L2, HNRNPA2B1, HNRNPA3, HNRNPC,
HNRNPD, HNRNPDL, HNRNPF, HNRNPH1, HNRNPH2, HNRNPH3, HNRNPK, HNRNPL, HNRNPLL, HNRNPM, HNRNPR, HNRNPU, HNRNPUL1, HOMEZ, HOPX, HOXA1, HOXA10, HOXA11, HOXA13, HOXA2, HOXA3, HOXA4, HOXA5, HOXA6, HOXA7,
HOXA9, HOXB1, HOXB13, HOXB2, HOXB3, HOXB4, HOXB5, HOXB6, HOXB7, HOXB8, HOXB9, HOXC10, HOXC11, HOXC12, HOXC13, HOXC4, HOXC5, HOXC6, HOXC8, HOXC9, HOXD1, HOXD10, HOXD11, HOXD12, HOXD13,
HOXD3, HOXD4, HOXD8, HOXD9, HPSE, HPX, HR, HS3ST3B1, HS3ST4, HS3ST5, HS6ST1, HS6ST2, HS6ST3, HSCB, HSD17B10, HSF1, HSF2, HSF2BP, HSF4, HSF5, HSP90AA1, HSP90AB1, HSP90B1, HSPA14, HSPA1L,
HSPA2, HSPA4L, HSPA5, HSPA6, HSPA8, HSPA9, HSPBP1, HSPD1, HSPE1, HSPE1-MOB4, HSPH1, HTATSF1, HTR1B, HTR2B, HTRA2, HUNK, HUS1, HUS1B, HUWE1, HYOU1, IARS1, IARS2, ICE1, ICE2, ICMT,
ID1, ID2, ID3, ID4, IFI16, IFIH1, IFNL4, IFT57, IGF1, IGF1R, IGF2, IGF2BP3, IGFALS, IGFBP1, IGFBP2, IGFBP3, IGFBP4, IGFBP5, IGFBP6, IGHMBP2, IHH, IKBKB, IKBKE, IKBKG, IKZF1,
IKZF2, IKZF3, IKZF4, IKZF5, IL10, IL12RB1, IL12RB2, IL15, IL16, IL17A, IL17F, IL21, IL24, IL33, IL6ST, ILF2, ILF3, ILK, ILKAP, IMMP1L, IMMP2L, IMP3, IMP4, ING2, ING3,
ING4, ING5, INHA, INHBA, INIP, INO80, INO80B, INO80C, INO80D, INO80E, INS, INSM1, INSM2, INSR, INSRR, INTS1, INTS10, INTS11, INTS12, INTS2, INTS3, INTS4, INTS5, INTS6, INTS7,
INTS8, INTS9, IP6K3, IRAK1, IRAK1BP1, IRAK2, IRAK3, IRAK4, IRF1, IRF2, IRF2BP1, IRF2BP2, IRF3, IRF4, IRF5, IRF6, IRF7, IRF8, IRF9, IRX3, IRX5, ISG15, ISG20, ISX, ITCH,
ITGB1BP1, ITGB3, ITGB3BP, ITK, ITPKA, IVL, IVNS1ABP, IWS1, JADE1, JADE2, JADE3, JAG1, JAG2, JAK1, JAK2, JAK3, JARID2, JAZF1, JDP2, JKAMP, JMJD1C, JMJD6, JMY, JOSD2, JUN,
JUNB, JUND, KALRN, KANK1, KANK2, KANSL1, KANSL2, KANSL3, KARS1, KASH5, KAT14, KAT2A, KAT2B, KAT5, KAT6A, KAT6B, KAT7, KAT8, KBTBD13, KCNE1, KCNIP3, KCTD1, KCTD10, KCTD11, KCTD13,
KDELR3, KDM1A, KDM1B, KDM2A, KDM2B, KDM3A, KDM3B, KDM4A, KDM4B, KDM4C, KDM4D, KDM4E, KDM5A, KDM5B, KDM5C, KDM5D, KDM6A, KDM6B, KDM7A, KDM8, KDR, KEAP1, KGD4, KHDRBS1, KHDRBS2,
KHDRBS3, KHSRP, KIF14, KIF16B, KIF22, KIF5B, KIN, KIT, KLF1, KLF10, KLF11, KLF12, KLF13, KLF15, KLF16, KLF17, KLF2, KLF3, KLF4, KLF5, KLF6, KLF7, KLF8, KLF9, KLHDC3,
KLHL10, KLHL12, KLHL13, KLHL15, KLHL17, KLHL2, KLHL20, KLHL21, KLHL22, KLHL25, KLHL3, KLHL31, KLHL36, KLHL41, KLHL42, KLHL7, KLHL8, KLHL9, KLK3, KMT2A, KMT2B, KMT2C, KMT2D, KMT2E, KMT5A,
KMT5B, KMT5C, KPNA1, KPNA2, KPNB1, KRABD2, KRR1, KSR1, KSR2, L2HGDH, L3MBTL1, L3MBTL2, L3MBTL3, L3MBTL4, LAGE3, LARGE1, LARGE2, LARP6, LARP7, LARS1, LARS2, LAS1L, LATS1, LATS2, LBH,
LBX1, LBX2, LCAT, LCK, LCMT1, LCMT2, LCOR, LCORL, LDB1, LDLRAP1, LEF1, LEO1, LEP, LGALS3, LGMN, LHB, LHPP, LHX1, LHX2, LHX3, LHX4, LHX5, LHX6, LHX8, LIAS,
LIAT1, LIF, LIG1, LIG3, LIG4, LILRB1, LIMD1, LIMK1, LIMK2, LIN28A, LIN28B, LIN52, LIN54, LIN9, LIPE, LIPT1, LIPT2, LITAF, LMAN1, LMAN2L, LMBRD1, LMCD1, LMF1, LMNA, LMO2,
LMO3, LMO4, LMO7, LMTK1, LMTK2, LMTK3, LMX1A, LMX1B, LNPEP, LNX1, LONP1, LORICRIN, LOX, LOXL1, LOXL2, LPIN1, LPIN2, LPXN, LRIF1, LRP2, LRPAP1, LRPPRC, LRR1, LRRC41, LRRFIP1,
LRRK1, LRRK2, LRSAM1, LRWD1, LSM1, LSM10, LSM11, LSM2, LSM3, LSM4, LSM5, LSM6, LSM7, LSM8, LTBP4, LTF, LTK, LTN1, LUC7L3, LYG1, LYG2, LYL1, LYN, LYPLA1, LYPLAL1,
LZTS1, M1AP, MACC1, MACROD1, MACROD2, MAD2L1, MAD2L2, MAEL, MAF, MAF1, MAFA, MAFB, MAFF, MAFG, MAFK, MAGEA1, MAGEC2, MAGOH, MAGOHB, MAGT1, MAK, MALT1, MAMDC2, MAML1, MAML2,
MAML3, MAMLD1, MAMSTR, MAN1A1, MAN1A2, MAN1B1, MAN1C1, MAN2A1, MAN2A2, MAN2B1, MANBA, MANEA, MAP2K1, MAP2K2, MAP2K3, MAP2K4, MAP2K5, MAP2K6, MAP2K7, MAP3K1, MAP3K10, MAP3K11, MAP3K12, MAP3K13, MAP3K14,
MAP3K15, MAP3K19, MAP3K2, MAP3K20, MAP3K21, MAP3K3, MAP3K4, MAP3K5, MAP3K6, MAP3K7, MAP3K8, MAP3K9, MAP4K1, MAP4K2, MAP4K3, MAP4K4, MAP4K5, MAP6D1, MAPK1, MAPK10, MAPK11, MAPK12, MAPK13, MAPK14, MAPK15,
MAPK3, MAPK4, MAPK6, MAPK7, MAPK8, MAPK8IP1, MAPK9, MAPKAPK2, MAPKAPK3, MAPKAPK5, MARCHF1, MARCHF10, MARCHF11, MARCHF2, MARCHF3, MARCHF4, MARCHF5, MARCHF6, MARCHF7, MARCHF8, MARCHF9, MARF1, MARK1, MARK2, MARK3,
MARK4, MARS1, MARS2, MAST1, MAST2, MAST3, MAST4, MASTL, MATK, MAX, MAZ, MBD1, MBD2, MBD3, MBD3L1, MBD3L3, MBD3L4, MBD4, MBIP, MBNL1, MBNL2, MBNL3, MBOAT4, MBTD1, MBTPS1,
MBTPS2, MC1R, MCFD2, MCIDAS, MCM10, MCM2, MCM3, MCM3AP, MCM4, MCM5, MCM6, MCM7, MCM8, MCM9, MCMBP, MCMDC2, MCRS1, MCTS1, MDC1, MDFIC, MDH2, MDM2, MDP1, MEAF6, MECOM,
MECP2, MED1, MED10, MED11, MED12, MED12L, MED13, MED13L, MED14, MED15, MED16, MED17, MED18, MED19, MED20, MED21, MED22, MED23, MED24, MED25, MED26, MED27, MED28, MED29, MED30,
MED31, MED4, MED6, MED7, MED8, MED9, MEF2A, MEF2C, MEF2D, MEI4, MEIOB, MEIS1, MEIS2, MELK, MEN1, MEOX1, MEOX2, MEPCE, MERTK, MESD, MESP1, MESP2, MET, METAP1, METAP1D,
METAP2, METTL1, METTL14, METTL15, METTL16, METTL17, METTL18, METTL21A, METTL21C, METTL25B, METTL2A, METTL2B, METTL3, MEX3B, MGA, MGAM, MGAT1, MGAT2, MGAT3, MGAT4A, MGAT4B, MGAT4C, MGAT5, MGAT5B, MGME1,
MGMT, MGRN1, MIB1, MIB2, MID2, MIDEAS, MIER1, MIER2, MIER3, MINK1, MIPEP, MITF, MIXL1, MKKS, MKNK1, MKNK2, MKRN1, MKRN2, MKRN3, MKX, MLEC, MLF1, MLH1, MLH3, MLKL,
MLLT1, MLLT10, MLLT3, MLX, MLXIP, MLXIPL, MMD, MMD2, MME, MMP1, MMP13, MMP15, MMP2, MMS19, MMS22L, MNAT1, MND1, MNDA, MNT, MNX1, MOB1B, MOCS3, MOGS, MOK, MORC3,
MORF4L1, MORF4L2, MOS, MOV10, MOV10L1, MPDU1, MPG, MPHOSPH10, MPHOSPH6, MPHOSPH8, MPI, MPPE1, MRE11, MRGBP, MRM1, MRM2, MRM3, MRPL1, MRPL10, MRPL11, MRPL12, MRPL13, MRPL14, MRPL15, MRPL16,
MRPL17, MRPL18, MRPL19, MRPL2, MRPL20, MRPL21, MRPL22, MRPL23, MRPL24, MRPL27, MRPL28, MRPL3, MRPL30, MRPL32, MRPL33, MRPL34, MRPL35, MRPL36, MRPL37, MRPL38, MRPL39, MRPL4, MRPL40, MRPL41, MRPL42,
MRPL43, MRPL44, MRPL46, MRPL47, MRPL48, MRPL49, MRPL50, MRPL51, MRPL52, MRPL53, MRPL54, MRPL55, MRPL57, MRPL58, MRPL9, MRPS10, MRPS11, MRPS12, MRPS14, MRPS15, MRPS16, MRPS17, MRPS18A, MRPS18B, MRPS18C,
MRPS2, MRPS21, MRPS22, MRPS23, MRPS24, MRPS25, MRPS26, MRPS27, MRPS28, MRPS30, MRPS31, MRPS33, MRPS34, MRPS35, MRPS5, MRPS6, MRPS7, MRPS9, MRRF, MRTFA, MRTFB, MSC, MSGN1, MSH2, MSH3,
MSH4, MSH5, MSH6, MSL1, MSL2, MSL3, MSRA, MSRB1, MSRB2, MSRB3, MST1R, MSX1, MSX2, MT3, MTA1, MTA2, MTERF1, MTERF2, MTERF3, MTERF4, MTF1, MTFMT, MTIF2, MTIF3, MTM1,
MTMR1, MTMR14, MTMR2, MTMR3, MTMR4, MTMR6, MTMR7, MTMR8, MTO1, MTOR, MTPAP, MTREX, MTRF1L, MTRR, MTX1, MTX2, MUC1, MUC13, MUC15, MUC16, MUC17, MUC2, MUC20, MUC21, MUC4,
MUC5B, MUC6, MUC7, MUCL1, MUL1, MUM1, MUS81, MUSK, MUTYH, MVB12A, MVB12B, MVD, MXD1, MXD3, MXD4, MXI1, MYB, MYBBP1A, MYBL1, MYBL2, MYC, MYCBP, MYCBP2, MYDGF, MYEF2,
MYF5, MYF6, MYLIP, MYLK, MYLK2, MYLK3, MYLK4, MYNN, MYO18A, MYO3A, MYO3B, MYO5A, MYOCD, MYOD1, MYOG, MYPOP, MYRF, MYSM1, MYT1, MYT1L, MZF1, NAA10, NAA11, NAA15, NAA16,
NAA20, NAA30, NAA50, NAA60, NAB1, NAB2, NABP1, NABP2, NACA, NACC1, NACC2, NAE1, NAF1, NAGPA, NAIP, NANOG, NANOS2, NANP, NANS, NAP1L1, NARS1, NARS2, NASP, NAT14, NAT16,
NAT8, NAT8B, NBAS, NBN, NCAPD2, NCAPD3, NCAPG, NCAPG2, NCAPH, NCAPH2, NCBP1, NCBP2, NCK1, NCOA1, NCOA2, NCOA3, NCOA4, NCOA5, NCOA6, NCOA7, NCOR1, NCOR2, NCSTN, NDFIP1, NDN,
NDNF, NDST1, NDST2, NDST3, NDST4, NDUFAB1, NEDD4, NEDD4L, NEDD8, NEIL1, NEIL2, NEIL3, NEK1, NEK10, NEK11, NEK2, NEK3, NEK4, NEK5, NEK6, NEK7, NEK8, NEK9, NELFA, NELFB,
NELFCD, NELFE, NEU1, NEU2, NEU3, NEU4, NEURL1, NEURL1B, NEURL2, NEURL3, NEUROD1, NEUROD2, NEUROD4, NEUROD6, NEUROG1, NEUROG2, NEUROG3, NEXMIF, NEXN, NFAT5, NFATC1, NFATC2, NFATC3, NFATC4, NFE2,
NFE2L1, NFE2L2, NFE2L3, NFE4, NFIA, NFIB, NFIC, NFIL3, NFIX, NFKB1, NFKB2, NFKBIB, NFKBIZ, NFRKB, NFS1, NFX1, NFXL1, NFYA, NFYB, NFYC, NGDN, NGLY1, NHEJ1, NHLH1, NHLH2,
NHLRC1, NHP2, NIFK, NIM1K, NKAP, NKRF, NKTR, NKX2-1, NKX2-2, NKX2-3, NKX2-5, NKX2-6, NKX2-8, NKX3-1, NKX3-2, NKX6-1, NKX6-3, NLK, NLRC4, NME1, NMI, NMT1, NMT2, NNAT, NOA1,
NOBOX, NOC2L, NOC4L, NOCT, NOL11, NOL3, NOL6, NOL8, NOL9, NOLC1, NONO, NOP10, NOP14, NOP2, NOP56, NOP58, NOS1, NOS2, NOTCH1, NOTCH2, NOTCH3, NOTCH4, NOTO, NOVA1, NPAS1,
NPAS2, NPAS3, NPAS4, NPAT, NPC1, NPEPPS, NPL, NPLOC4, NPM1, NPM3, NPPA, NPR1, NPR2, NPRL2, NPTN, NR0B1, NR0B2, NR1D1, NR1D2, NR1H2, NR1H3, NR1H4, NR1I2, NR1I3, NR2C1,
NR2C2, NR2C2AP, NR2E1, NR2E3, NR2F1, NR2F2, NR2F6, NR3C1, NR3C2, NR4A1, NR4A2, NR4A3, NR5A1, NR5A2, NR6A1, NRBF2, NRBP1, NRBP2, NRF1, NRG1, NRIP1, NRIP2, NRK, NRL, NSA2,
NSD1, NSD2, NSD3, NSFL1C, NSMCE1, NSMCE2, NSMCE3, NSMCE4A, NSRP1, NSUN2, NSUN4, NSUN5, NT5E, NT5M, NTAQ1, NTHL1, NTMT1, NTMT2, NTRK1, NTRK2, NTRK3, NUAK1, NUAK2, NUB1, NUDT1,
NUDT16, NUDT21, NUFIP1, NUP107, NUP133, NUP153, NUP155, NUP160, NUP188, NUP205, NUP210, NUP214, NUP35, NUP37, NUP42, NUP43, NUP50, NUP54, NUP58, NUP62, NUP85, NUP88, NUP93, NUP98, NUPR1
